GO term: antigen processing and presentation of exogenous peptide antigen via MHC class I
Species: Danio rerio
Database: Gene Ontology annotations
Description: The process in which an antigen-presenting cell expresses a peptide antigen of exogenous origin on its cell surface in association with an MHC class I protein complex. The peptide antigen is typically, but not always, processed from a whole protein. Class I here refers to classical class I molecules.
Identifier: GO:0042590
Synonyms: antigen presentation, exogenous antigen via major histocompatibility complex class I; antigen presentation, exogenous antigen via MHC class I; exogenous peptide antigen processing and presentation via MHC class I
Parent terms: is a antigen processing and presentation of peptide antigen via MHC class I; is a antigen processing and presentation of exogenous peptide antigen
Aspect: biological process
Evidence codes: IBA biological aspect of ancestor

Genes annotated directly (2):
- mfsd6a (major facilitator superfamily domain containing 6a): involved in, IBA
- mfsd6b (major facilitator superfamily domain containing 6b): involved in, IBA
